disorganized outer root sheath cells
Mus musculus, Mouse Genome Informatics, Mammalian Phenotype annotations of single-gene genotypes

disordered enveloping layer of cells of the hair follicle; surrounds inner root and is continuous with basal and spinous layers of the epidermis

Identifier: MP:0000389
Synonyms: disorganised outer root sheath cells
Parent terms: is a abnormal hair follicle outer root sheath morphology

Genes whose perturbation gives this phenotype (1):
- Sgk3 (serum/glucocorticoid regulated kinase 3): Sgk3<tm1Dpea>/Sgk3<tm1Dpea> PMID:15240817
